Set: MAPK1
Species: Homo sapiens
Database: Harmonizome dataset PhosphoSitePlus Substrates of Kinases
Description: mitogen-activated protein kinase 1. This gene encodes a member of the MAP kinase family. MAP kinases, also known as extracellular signal-regulated kinases (ERKs), act as an integration point for multiple biochemical signals, and are involved in a wide variety of cellular processes such as proliferation, differentiation, transcription regulation and development. The activation of this kinase requires its phosphorylation by upstream kinases. Upon activation, this kinase translocates to the nucleus of the stimulated cells, where it phosphorylates nuclear targets. One study also suggests that this protein acts as a transcriptional repressor independent of its kinase activity. The encoded protein has been identified as a moonlighting protein based on its ability to perform mechanistically distinct functions. Two alternatively spliced transcript variants encoding the same protein, but differing in the UTRs, have been reported for this gene. [provided by RefSeq, Jan 2014] (NCBI Entrez Gene Database, 5594)
Link: http://www.ncbi.nlm.nih.gov/gene/5594
Set type: kinase
Association: substrate-kinase associations from low-throughput or high-throughput phosphoproteomics data
Measurement: association by data aggregation

Genes (293):
ABI1, ADAM17, AEBP1, AHCTF1, AHNAK, AHNAK2, AKAP12, ALOX5, AMPH, APBB1, AR, ARHGEF17, ARHGEF2, ARRB1, ASB2, ATF2, ATG2B, BCL2, BCL2L11, BCL6, BIK, BMF, BRAF, BTG2, CAD,
CALD1, CAPN2, CASP8, CASP9, CBX7, CCNB1, CDC42EP1, CDC42EP2, CDCA5, CDK2, CDKN1A, CDKN1B, CEBPA, CEBPB, CENPE, CEP170, CEP170B, CEP55, CIC, CIITA, CITED2, CNOT12, CREBBP, CRYBG1, CSNK2A1,
CTTN, DAPK1, DAZAP1, DCP1A, DENND4C, DLG2, DLG5, DLGAP5, DNAJC30, DNM1L, DOCK1, DUSP1, DUSP16, DUSP5, DUSP6, DYNC1I2, DYNC1LI1, EGFR, EIF2AK2, EIF2S1, EIF4EBP1, EIF4ENIF1, EIF4G1, ELK1, EP300,
ERF, ERG, ESPL1, ESR1, ESR2, ETS1, ETS2, ETV3, EWSR1, EXOC7, FBXW7, FGFR1, FOS, FOSL2, FOXO1, FOXO3, GAB1, GAB2, GATA1, GATA4, GATA6, GIGYF2, GJA1, GLI2, GORASP2,
GRB10, GSK3B, GTF2I, GTSE1, H3-3B, H3C1, HDAC6, HIF1A, HNRNPH1, HNRNPH2, IER3, IRS1, IRS2, ITPR1, JAK2, JUN, JUNB, JUND, KCND2, KCNJ11, KHDRBS1, KLC1, KLF4, KRT8, KSR1,
L1CAM, LARP1, LCK, LIFR, LMNA, LRP6, LYL1, MAFA, MAP1A, MAP1B, MAP2K1, MAPK1, MAPK7, MAPKAPK2, MAPKAPK5, MAPT, MAST1, MAST2, MAST4, MBP, MCL1, MCRIP1, MCTS1, MED1, MITF,
MKNK1, MRTFA, MTMR2, MYBBP1A, MYC, MYLK, MYO9B, MYOCD, NCF1, NCF2, NCOA1, NCOA2, NCOA6, NCOR2, NDEL1, NEFL, NEUROD1, NFATC4, NID1, NOX5, NOXA1, NR0B2, NR2C1, NR4A1, NR4A2,
NR5A1, NRIP1, NUP153, NUP214, NUP50, OGA, PALLD, PAPOLA, PARP1, PDE4B, PDE4C, PDE4D, PDX1, PDXDC1, PGR, PHF2, PHLDB1, PITPNM1, PKM, PLA2G4A, PLCB1, PML, POU5F1, PPARG, PPP1R9B,
PRDX6, PRKCA, PRRC2A, PTK2, PTPN12, PTPN7, PTPRR, PTTG1, PXN, RAI1, RAI14, RAPH1, RBFOX2, RBM17, RBPMS, RCAN1, RELL1, REXO1, RGS19, RIPK3, RIPOR1, RORA, RPS3, RPS6KA1, RPS6KA3,
RPS6KA5, RPS6KB1, RPTOR, RTN4, RUNX1, RUNX2, RXRA, SAFB, SAFB2, SH2B1, SHC1, SLC6A4, SLC9A1, SLX9, SMAD1, SMAD2, SMAD3, SMAD4, SNAI1, SNAI2, SNED1, SNX2, SORBS3, SOS1, SP1,
SP3, SPHK1, SPHK2, SREBF1, SREBF2, SSBP3, STAT1, STAT5A, STIM1, STK10, STMN1, STMN3, SUPT5H, SUPV3L1, TANC1, TBC1D23, TCF3, TFPI, TGFB1I1, TGS1, TH, THRB, TNFRSF1A, TOB1, TOP2A,
TP53, TP53BP2, TPPP, TPR, TPX2, TSC2, TTK, TWIST1, UBAP2, UBAP2L, UGDH, WASF2, WIZ, WWC1, XBP1, XRN2, ZC3HC1, ZFP36
